AARS2
Homo sapiens, miEAA, miRTarBase mature

microRNAs (4):
hsa-miR-23b-3p hsa-miR-378a-5p hsa-miR-484 hsa-miR-92a-3p
